Hyperlipoproteinemia (HP:0010980)
Homo sapiens, Enrichr library Human Phenotype Ontology

Set type: genes associated with a phenotype
Resource: http://www.human-phenotype-ontology.org/

Genes (9):
TTPA, SMPD1, UBR1, APOC3, LPL, APOA5, LDLRAP1, CETP, LCAT
